Organism: Caenorhabditis elegans
Source: Gene Ontology annotations
Aspect: biological process
Evidence codes: IBA biological aspect of ancestor

Genes annotated directly (2):
- bgal-1 (Beta-galactosidase): involved in, IBA
- bgal-2 (Glycoside hydrolase 35 catalytic domain-containing protein): involved in, IBA

Further genes annotated to more specific terms (4):
- Y19D10A.16 (Aldose 1-epimerase)
- ZK1058.3 (putative galactose-1-phosphate uridylyltransferase)
- C01B4.6 (Aldose 1-epimerase)
- gale-1 (UDP-glucose 4-epimerase)

GO term: galactose catabolic process
The chemical reactions and pathways resulting in the breakdown of galactose, the aldohexose galacto-hexose.
Identifier: GO:0019388
Synonyms: galactose breakdown; galactose catabolism; galactose degradation
Parent terms: is a galactose metabolic process; is a hexose catabolic process
Child terms with annotated genes: beta-D-galactose catabolic process via UDP-galactose, Leloir pathway (4)
